# SNHG5 (small nucleolar RNA host gene 5)

Organism: Homo sapiens
Source: LncTarD

Positively regulated targets (20):
- ABCB1 (ATP binding cassette subfamily B member 1): Gastric cancer, chemoresistance(+);apoptosis process(-); PMID 31173289
- ABCC1 (ATP binding cassette subfamily C member 1 (ABCC1 blood group)): Gastric cancer, chemoresistance(+);apoptosis process(-); PMID 31173289
- BAX (BCL2 associated X, apoptosis regulator): Gastric cancer, chemoresistance(+);apoptosis process(-); PMID 31173289
- CASP1 (caspase 1): Lung adenocarcinoma, ceRNA(miR-377), chemoresistance(-); PMID 29592872
- CCN2 (cellular communication network factor 2): Acute myeloid leukemia, ceRNA(miR-26b), cell migration(+);cell invasion(+);angiogenesis(+); PMID 33318617
- CREB5 (cAMP responsive element binding protein 5): Colorectal cancer, ceRNA(miR-132-3p), cell proliferation(+);cell metastasis(+);cell migration(+);apoptosis process(-); PMID 30395767
- DNAJB9 (DnaJ heat shock protein family (Hsp40) member B9): Acute myeloid leukemia, ceRNA(miR-32), chemoresistance(+); Acute myeloid leukemia, ceRNA(miR-32), chemoresistance(+);cell autophagy(+); PMID 31884339
- E2F3 (E2F transcription factor 3): Malignant glioma, ceRNA(miR-205), cell growth(+);cell migration(+);cell invasion(+); Malignant glioma, ceRNA(miR-205), growth(+);cell migration(+);cell invasion(+); PMID 31292168
- GSK3B (glycogen synthase kinase 3 beta): Hepatocellular carcinoma, ceRNA(miR-26a-5p), cancer progression(+); PMID 30166525
- HMGB3 (high mobility group box 3): Nasopharynx carcinoma, ceRNA(miR-1179), cancer progression(+);cell proliferation(+);cell migration(+);cell invasion(+); Nasopharynx carcinoma, ceRNA(miR-1179), cell proliferation(+);cell migration(+);cell invasion(+); PMID 32131767
- KLF4 (KLF transcription factor 4): Gastric cancer, ceRNA(miR-32), cell proliferation(-);cell migration(-); PMID 27871067
- N-cadherin: Pre-eclampsia, ceRNA(miR-26a-5p), cell proliferation(+);cell invasion(+);cell migration(+); PMID 30242892
- PTEN (phosphatase and tensin homolog): Chronic obstructive pulmonary disease, ceRNA(miR-132), cell proliferation(+);apoptosis process(-);inflammatory response(-); PMID 32145584
- RNF38 (ring finger protein 38): Hepatocellular carcinoma, ceRNA(miR-363-3p), cell proliferation(+);cell migration(+);cell invasion(+);apoptosis process(-);cancer progression(+); Hepatocellular carcinoma, ceRNA(miR-363-3p), apoptosis process(-);cell proliferation(+);cell migration(+);cell invasion(+); PMID 32329834
- RUNX3 (RUNX family transcription factor 3): Osteoporosis, ceRNA(miR-582-5p), apoptosis process(-); PMID 33111341
- SMAD4 (SMAD family member 4): Abdominal aortic aneurysm, ceRNA(miR-205-5p), apoptosis process(+);cell migration(-);cell proliferation(-); PMID 34185955
- SOX2 (SRY-box transcription factor 2): Osteoarthritis, ceRNA(miR-26a), cell proliferation(+); PMID 29409014
- STAU1 (staufen double-stranded RNA binding protein 1): Colorectal cancer, cell survival(+); PMID 28004750
- TWIST1 (twist family bHLH transcription factor 1): Renal cell carcinoma, ceRNA(miR-363-3p), cell invasion(+);apoptosis process(-); Clear cell renal cell carcinoma, ceRNA(miR-363-3p), cell invasion(+);apoptosis process(+);cell migration(+); PMID 32194916
- ZEB1 (zinc finger E-box binding homeobox 1): Clear cell renal cell carcinoma, ceRNA(miR-205-5p), cancer progression(+);cell proliferation(+);cell migration(+);cell invasion(+);tumorigenesis(+); Clear cell renal cell carcinoma, ceRNA(miR-205-5p), cell proliferation(+);cell migration(+);cell invasion(+);tumorigenesis(+);cell metastasis(+);; PMID 32281285

Negatively regulated targets (5):
- BCL2 (BCL2 apoptosis regulator): Gastric cancer, chemoresistance(+);apoptosis process(-); PMID 31173289
- miR-26a-5p: Kidney disease, sponge, cell viability(+);apoptosis process(-);; PMID 34891212
- FOXF2 (forkhead box F2): Adhesions of uterus, WNT/beta-catenin signaling pathway(-); PMID 33176855
- MTA2 (metastasis associated 1 family member 2): Gastric cancer, epigenetic regulation, cell proliferation(-);cell metastasis(-); Oesophageal squamous cell carcinoma, interact with protein, cell proliferation(+);cell migration(+);cell invasion(+);epithelial to mesenchymal transition(+); PMID 27065326, 33095847
- MIR20A (microRNA 20a): Gastric cancer, sponge, apoptosis process(+);cell autophagy(+); PMID 30227213

Targets reported both ways (1):
- TNFRSF10A (TNF receptor superfamily member 10a): Chronic myelogenous leukemia, DNA methylation, cell proliferation(+);cell differentiation(-);apoptosis process(-); Chronic myelogenous leukemia, transcriptional regulation, cell proliferation(+);cell differentiation(-);apoptosis process(-); PMID 31506418
